phosphatidylinositol phosphate 5-phosphatase activity
Xenopus laevis, Gene Ontology annotations

Catalysis of the removal of the 5-phosphate group of a phosphatidylinositol phosphate.

Identifier: GO:0034595
Synonyms: phosphoinositide 5-phosphatase activity; polyphosphoinositol lipid 5-phosphatase activity
Parent terms: is a phosphatidylinositol phosphate phosphatase activity
Child terms with annotated genes: phosphatidylinositol-4,5-bisphosphate 5-phosphatase activity (7); phosphatidylinositol-3,4,5-trisphosphate 5-phosphatase activity (6); phosphatidylinositol-3,5-bisphosphate 5-phosphatase activity (1)
Aspect: molecular function
Evidence codes: IEA electronic annotation

Genes annotated directly (3):
- inpp5b.L (inositol polyphosphate-5-phosphatase B L homeolog): enables, IEA
- ocrl.L (oculocerebrorenal syndrome of Lowe L homeolog): enables, IEA
- ocrl.S (oculocerebrorenal syndrome of Lowe S homeolog): enables, IEA

Further genes annotated to more specific terms (8):
- inppl1b.L (inositol polyphosphate phosphatase-like 1B L homeolog)
- inpp5d.L (inositol polyphosphate-5-phosphatase D L homeolog)
- synj1.S (synaptojanin 1 S homeolog)
- inpp5j.L (inositol polyphosphate-5-phosphatase J L homeolog)
- synj1.L (synaptojanin 1 L homeolog)
- fig4.L (FIG4 phosphoinositide 5-phosphatase L homeolog)
- inppl1a.L (inositol polyphosphate phosphatase-like 1a L homeolog)
- inpp5d.S (inositol polyphosphate-5-phosphatase D S homeolog)
